Organism: Caenorhabditis elegans
Source: WormEnrichr library Anatomic Associations WormBase 2018
Set type: genes associated with an anatomical structure

Genes (95):
eat-4, mec-4, flp-20, svh-5, pat-2, dgn-1, str-33, rig-6, zyg-8, mtd-1, poml-1, unc-73, daf-1, tba-1, dyn-1, ncs-7, pkc-1, egl-21, tol-1, goa-1, lgc-55, nid-1, aex-6, ceh-13, elp-1,
acp-2, fbl-1, cct-4, cam-1, mfb-1, pdfr-1, kqt-1, mig-10, gab-1, rpm-1, exc-9, coel-1, sax-7, tyra-2, nlp-69, chdp-1, rhgf-2, mec-17, ptl-1, egl-2, unc-62, unc-9, sam-10, mec-7, pat-4,
lgc-37, pat-6, let-7, elpc-1, C03A3.3, unc-32, lin-41, alr-1, acr-23, txdc-9, nipi-3, sdn-1, mir-241, inx-7, ceh-14, dop-1, mig-2, mps-1, kqt-3, mec-8, cct-2, nssp-76, lin-14, lgc-12, crml-1,
mec-19, unc-69, nlp-7, deg-3, mec-3, ceh-20, unc-36, dsh-1, mec-10, max-2, kvs-4, degt-1, ari-1.1, hlh-14, mec-6, lin-4, mab-21, mec-2, mir-84, tiam-1

Gene set: ALMR(WBbt:0003953)
